# Alzheimer Disease 12

Organism: Homo sapiens
Source: DisGeNET, all sources
Class: Disease or Syndrome

Score below 0.1, mostly text-mined (7):
- RNU1-4 (RNA, U1 small nuclear 4)
- RNU2-1 (RNA, U2 small nuclear 1)
- RNU1-1 (RNA, U1 small nuclear 1)
- BCKDHB (branched chain keto acid dehydrogenase E1 subunit beta)
- ESR1 (estrogen receptor 1)
- SNORA73A (small nucleolar RNA, H/ACA box 73A)
- AD12 (Alzheimer disease 12)

UMLS: C1970209
